Gene list: PMC4760086 F2
Species: Homo sapiens
Database: Enrichr library PFOCR Pathways 2023
Study: PMC4760086
Set type: genes read from a pathway figure of a published paper
Resource: https://pfocr.wikipathways.org/

Genes (10):
HMGB1 CXCL9 TLR4 CXCL1 VCAM1 CXCL10 PIGF ICAM1 IL18 CXCL8
